Organism: Gallus gallus
Source: Gene Ontology annotations
Aspect: biological process
Evidence codes: IBA biological aspect of ancestor; IEA electronic annotation

Genes annotated directly (4):
- CHRNA1 (cholinergic receptor nicotinic alpha 1 subunit): involved in, IBA; IEA
- LOC107050760: involved in, IEA
- TCAP (titin-cap): involved in, IBA; IEA
- TNNI2 (troponin I2, fast skeletal type): involved in, IBA; IEA

Genes annotated directly: involved in, IBA (8):
- TNNI3 (troponin I type 3 (cardiac))
- TNNT3 (troponin T3, fast skeletal type)
- CHRND (cholinergic receptor nicotinic delta subunit)
- TNNC1 (troponin C1, slow skeletal and cardiac type)
- STAC (SH3 and cysteine rich domain)
- CHRNG (cholinergic receptor nicotinic gamma subunit)
- TNNC2 (troponin C2, fast skeletal type)
- MB (myoglobin)

Further genes annotated to more specific terms (1):
- SYNM (synemin)

GO term: skeletal muscle contraction
A process in which force is generated within skeletal muscle tissue, resulting in a change in muscle geometry. Force generation involves a chemo-mechanical energy conversion step that is carried out by the actin/myosin complex activity, which generates force through ATP hydrolysis. In the skeletal muscle, the muscle contraction takes advantage of an ordered sarcomeric structure and in most cases it is under voluntary control.
Identifier: GO:0003009
Parent terms: is a striated muscle contraction; part of musculoskeletal movement
Child terms with annotated genes: voluntary skeletal muscle contraction (1)
